copulatory spicule
Caenorhabditis elegans, WormBase anatomy annotations

Identifier: WBbt:0005312
Parent terms: is a male-specific
Child terms with annotated genes: spicule socket cell (4); copulatory spicule right (11); copulatory spicule left (11); spicule neuron (23); spicule muscle (33)

Genes expressed here (19):
- chn-1 (E3 ubiquitin-protein ligase CHIP): WBPaper00006537
- cnx-1 (Calnexin): WBPaper00026928
- csb-1 (DNA repair and recombination protein RAD54-like): WBPaper00005346
- ddo-3 (D-aspartate oxidase 3): WBPaper00055548
- etr-1 (RRM domain-containing protein): WBPaper00003747
- hlh-11 (Helix-loop-helix protein 11): WBPaper00035331
- hsp-43 (SHSP domain-containing protein): WBPaper00004387
- lev-11 (Levamisole resistant protein 11;Tropomyosin;Tropomyosin isoforms a/b/d/f;Tropomyosin isoforms c/e): WBPaper00002237
- myo-3 (Myosin-3): uncertain, WBPaper00001014
- plx-1 (Sema domain-containing protein): WBPaper00013415
- rcan-1 (Calcipressin-like protein): WBPaper00005829
- smp-1 (Sema domain-containing protein;Semaphorin-1A): WBPaper00005258
- sti-1 (Stress-induced-phosphoprotein 1): WBPaper00033208
- tni-3 (Troponin I 3): WBPaper00006358
- trak-1 (HAP1 N-terminal domain-containing protein): WBPaper00031987
- unc-103 (Cyclic nucleotide-binding domain-containing protein;Potassium voltage-gated channel unc-103): uncertain, WBPaper00027020
- unc-15 (Paramyosin): uncertain, WBPaper00001014
- unc-43 (Calcium/calmodulin-dependent protein kinase II association-domain domain-containing protein;Calcium/calmodulin-dependent protein kinase type II): WBPaper00031105
- unc-68 (Ryanodine receptor): uncertain, WBPaper00005595

Further genes annotated to more specific terms (44):
ace-1, acr-16, cat-2, cdc-25.4, cho-1, cysl-1, dbl-1, egl-17, egl-2, egl-5, egl-8, F25H8.16, fli-1, flp-13, flp-21, flp-3, gar-3, gpa-1, gsa-1, itr-1, lgc-35, lin-29, mab-23, mab-3, ntr-1,
ntr-2, pck-1, plc-3, R01E6.5, rig-6, sorb-1, sra-1, sra-6, ten-1, top-1, unc-17, unc-29, unc-38, unc-45, unc-53, unc-55, unc-63, unc-7, Y39B6A.9
